Compound: CHONDROITIN
Species: Homo sapiens
Database: DGIdb

Targets (5):
- MMP2 (matrix metallopeptidase 2): NCI
- TFPI (tissue factor pathway inhibitor): NCI
- APOB (apolipoprotein B): NCI
- MUC2 (mucin 2, oligomeric mucus/gel-forming): NCI
- CHST11 (carbohydrate sulfotransferase 11): NCI
